Organism: Homo sapiens
Source: DSigDB
Evidence: Therapeutic Target Database

Inhibitor (5):
- SSTR4 (somatostatin receptor 4)
- SSTR5 (somatostatin receptor 5)
- SSTR3 (somatostatin receptor 3)
- SSTR1 (somatostatin receptor 1)
- SSTR2 (somatostatin receptor 2)

Compound: CHEMBL262379
